Organism: Homo sapiens
Source: Harmonizome dataset CCLE Cell Line Proteomics
Set type: cell line
Association: gene-cell line associations by differential expression of genes across cell lines
Measurement: protein expression by mass spectrometry

Genes (303):
HSF1, IFT122, CDK8, SIAE, FZD6, SNX13, PTGS1, TRIM27, MAP4K2, TTN, LIAS, PCDHB2, MAPDA, FAM111A, UBAP2L, SNAP29, ZNF335, SKP2, CA9, CADM4, SLC29A1, BLOC1S3, WWC1, SLC2A6, MRPL1,
CENPH, DNAJC25, CEACAM1, RAP2B, HEXIM1, OAS3, RPL21, TXNRD2, EPS8L1, ACSL5, SLC1A4, GPS2, SFT2D3, POLR2H, TMPPE, TTC38, D2HGDH, MAPKAPK3, NDUFB2, MPHOSPH6, ZFAND1, STX3, NEK6, TSTD1, MRPS7,
NOL6, PDE6D, MLST8, WDR7, WDHD1, DYNLT1, PCBP4, PRICKLE4, LIPT2, VPS52, COQ10A, SUSD2, CD46, AGMAT, COL8A1, PRDM15, RPL7, TPM4, YWHAB, EFR3A, RBM39, RBP7, ALDH1A3, ARSD, LMBR1,
MARVELD3, CDC5L, CWC25, KRT79, INTS13, PGM1, LIPE, POLR1E, APOB, TAP1, ATL3, NLRX1, RTEL1, HBP1, RPRD2, RBBP6, FAM89A, TUBB4B, FGFR1, MTFR2, SGO1, SNX18, HPDL, PLBD2, TOMM5,
CEMIP2, MICU1, BHLHE40, ZNHIT2, CLMN, CAMK4, AIF1L, SNRPA, KRT85, TOR1AIP2, ATXN7L1, EPS15L1, GRN, MCM6, IFIH1, SLC61A1, ZBTB7A, EHHADH, TFEB, CMC2, FZD2, TRA2A, SLC49A4, ECE2, KNSTRN,
NTM, SFMBT1, AAGAB, SAP18, MRPS31, RAD17, RFXAP, VRK3, NR5A1, PIGK, DDX24, FKRP, KDSR, CXADR, SWAP70, MBIP, SAMD9, HKDC1, EFHB, SF3B5, OXCT1, RBM45, NEMF, LUC7L3, CARD19,
SERINC3, RXRB, SNU13, MCUB, SRSF6, SLC44A2, SEPTIN9, NBL1, XRCC3, ASF1B, GHDC, DDX19A, MYL12A, MYO5C, RECQL, APRT, CALCOCO1, ZNF8, XPOT, DOCK4, TEAD4, EXOC6, NIPSNAP3A, BMS1, GPX3,
PHB1, BICDL2, TFAP2B, MTFP1, RPAP3, INF2, PCBD2, MTERF1, ATE1, GLUL, LTAP1, SCAMP2, RBX1, PSAP, C1orf52, INTS1, PFN2, HYCC1, SNX21, POLR2L, CDC42BPB, TP53I3, GPD2, PDCL, NIPSNAP3B,
RPS15, COX15, TLCD4, FERRY3, TALDO1, P4HA2, NUP50, ANGEL1, EXOSC10, ATOX1, PLCB2, SEC16A, TSC22D3, PNPLA2, DHCR7, PET117, FBXO42, SNRNP70, ARID5B, ELAVL4, PITPNM1, PKM, ANKHD1, F11R, PARD6G,
TRIM9, NUDT6, SLBP, CAMSAP3, C2orf76, ETFDH, SURF2, TIMCC, NDUFA7, POLB, PLD2, PHF14, SLC25A29, MRPS11, KCNMA1, CCDC50, DSG2, PLEKHF1, CARS1, KHK, PTPRB, RPL32, ATG2A, PPP3CC, ZDHHC6,
CEACAM6, UQCC4, CCDC90B, FAM114A2, TNIP1, RTN4, HNRNPC, RAE1, FNIP1, HMGB1, SPTLC1, NMT1, PPAN, ANKRD39, IST1, NOP14, THEM6, FAM76A, TRIP4, BRPF3, MLLT3, HSD17B12, DDB2, NUDT9, MRPL14,
MAGED2, EIF4A2, HBG1, TDG, MOB3A, GSDMD, ZC3H14, RHPN2, MAN2B2, TM7SF3, PFKFB4, TWF2, PFDN1, TRAPPC12, CHFR, CLTA, GLRX5, PTDSS2, DNASE1L1, GMPPA, ZNF800, KIF3B, PUSL1, MND1, ZNF512,
PIK3R3, HSPA8, SNRPD3

Gene set: SNU685_ENDOMETRIUM
Uterine Carcinosarcoma/Uterine Malignant Mixed Mullerian Tumor cell line (Cancer Cell Line Encyclopedia)
Link: https://depmap.org/portal/cell_line/SNU685_ENDOMETRIUM
